Organism: Homo sapiens
Source: CellMarker 2.0
Tissue: Retina
Condition: Melanoma

Marker genes (10):
- ACTB (actin beta): experiment (PMID 35371110)
- C1QB (complement C1q B chain): experiment (PMID 35371110)
- C3 (complement C3): experiment (PMID 35371110)
- CD74 (CD74 molecule): experiment (PMID 35371110)
- FTL (ferritin light chain): experiment (PMID 35371110)
- P2RY12 (purinergic receptor P2Y12): experiment (PMID 35371110)
- PSAP (prosaposin): experiment (PMID 35371110)
- SPP1 (secreted phosphoprotein 1): experiment (PMID 35371110)
- TGFBR1 (transforming growth factor beta receptor 1): experiment (PMID 35371110)
- TREM2 (triggering receptor expressed on myeloid cells 2): experiment (PMID 35371110)

Cell type: Microglial cell, Retina, Melanoma
Cell Ontology: CL:0000129
Papers: In-Depth Molecular Profiling Specifies Human Retinal Microglia Identity. Frontiers in immunology 2022 (PMID 35371110)
